Organism: Rattus norvegicus
Source: Rat Genome Database disease ontology annotations
Evidence codes: ISO sequence orthology

Genes annotated directly (1):
- Pomp (proteasome maturation protein): ISO from OMIM; ISO from ClinVar PMID:25741868

Disease: proteosome-associated autoinflammatory syndrome 2
A proteasome-associated autoinflammatory syndrome that is characterized by severe inflammatory neutrophilic dermatitis, autoimmunity, and variable immunodeficiency and that has material basis in heterozygous mutation in the POMP gene on chromosome 13q12.
Identifier: DOID:0060914
Synonyms: POMP-RELATED CONDITION; PRAAS2
Parent terms: is a autosomal dominant disease; is a proteasome-associated autoinflammatory syndrome
